Organism: Canis lupus familiaris
Source: Gene Ontology annotations
Aspect: biological process
Evidence codes: IEA electronic annotation

Genes annotated directly (1):
- TRAF3IP2 (TRAF3 interacting protein 2): involved in, IEA

GO term: transitional two stage B cell differentiation
The process in which immature B cells from the bone marrow acquire the specialized features of T2 stage B cells in the spleen. T2 stage B cells express CD23 but not CD21.
Identifier: GO:0002334
Synonyms: T2 stage B cell differentiation; transitional two stage B lymphocyte differentiation; transitional two stage B-cell differentiation; transitional two stage B-lymphocyte differentiation
Parent terms: is a transitional stage B cell differentiation
